Transcription factor: ZNF263 (zinc finger protein 263)
Species: Homo sapiens
Database: ChEA3 tissue library, brain
Content: genes co-expressed with the factor in samples of this tissue

Co-expressed genes (300):
ZNF189, ZNF441, RANP5, ZNF502, TIGD7, NANOGP9, TUBB4BP2, RP11-126O22.7, GPR55, RP11-155G15.3, CTA-298G8.2, SLC22A12, RP11-126O22.6, FBXL3, POU5F1P4, TAB3P1, OR7E140P, RAB28P3, ZNF711, GOLGA8Q, RP11-822E23.6, RP11-144O23.22, TAGLN2P1, UBAP2L, UBC,
RP11-367O10.1, RP11-325K19.2, LRRC53, RECQL, RP13-488H8.1, ANKRD46, RP11-554D14.3, GHSR, TXNIP, LY6G6C, GNRH1, AC009091.1, NUDT4, RP3-382I10.7, AC073264.6, RP11-554D14.2, MBOAT2, AKR1E2, GAPDHP62, SEMA6D, HIF1A, GCNT1P2, SKOR1, PCIF1, RP11-553D4.2,
SACM1L, MED13L, TTC21A, NDUFB1P1, PHF3, BPIFC, ZDHHC20P1, ZNF449, CCR3, PLEKHA8, MRPL48P1, GTF2IP4, TMBIM6, EIF4B, RPL7P4, DCTN5, CARM1, ALOX12, AL034550.1, ARID5B, TLE6, MYBL1, WDR82, SCARB2, DUSP15,
RP11-123K3.4, LL0XNC01-73E8.1, RP11-379K17.9, CTD-2192J16.20, ADAR, CANX, TTLL13, PKMP3, HSPE1P6, RP11-536C10.26, RANBP9, HMGN4, NUDT3, AP2B1, MIR9-1HG, INSYN2B, SLC39A7, AC003989.3, UHRF2P1, KRT8P23, RP5-874C20.8, BSDC1, MAP4K3, STIM1, PCDHB15,
HSFX1, LSG1, TMEM190, PTPRZ1, CTC-209L16.1, DYNC1H1, TRIM60P11Y, RGS17, RP11-114M5.3, RP11-262H14.5, STRADA, AL365181.1, RP1-138B7.6, MMUT, ENTHD1, UBR4, AC016717.1, PJA2, TIMM8AP1, SPAG9, SEC61A1, RGL1, RIC8A, NYNRIN, SPIRE1,
MCL1, SETD5, SEC31A, SEC24C, ZMYM3, SNX18P7, VPS26B, SMAD5, ZNF23, RP11-438O11.1, CTB-20D2.1, HMGN2P6, LRP4, SRP68P2, PTPRS, AC016753.1, SUMO2P16, RP11-310E22.6, CDAN1, RP11-744K17.3, SIPA1L2, RP11-400G3.3, PANK3, MSH6, IL23A,
SPINK4, RPL23AP34, RP11-697E2.6, ZNF410, SPRED1, NDUFA5P2, PTN, MAFK, SCRN1, VPS45, GABRA3, ITPRID2, ARFGAP1, BCR, GPR143YP, SLC71A1, ACSL3, MTCO1P43, IGSF3, HMGCR, DENND5A, ZBTB5, RP11-109M19.4, UBR5, XPOT,
USP32P3, BHLHE23, ASTE1, TNFSF8, ADD1, L3HYPDH, RAB15, MSRB2, C19orf48P, SCD, RUSF1, RBL2, LPGAT1, UBA1, RP11-611O2.2, SLC35E2B, COPG1, DUXB, SPATA13, ARHGAP21, ITM2BP1, AGL, TVP23CP1, EXOC1, AC006539.3,
ACACA, RALGAPB, ADCY9, SLU7, RP11-59D5__B.3, DCHS1, SCN3A, SNRPGP18, FAM168A, RAPGEF6, KYNUP1, YY1AP1, RBBP6, SF3B2, FAM8A1, HSPA8, HECTD1, AARS1, ROBO1, MAGED1, USP11, TRAF3, SLC25A39P2, POMT1, CYP2D7,
LONRF1, GNG2, GRSF1, ACADVL, MAP4K5, ZMYND11, TMEM132A, DDX6, SEC61A2, H2BC20P, RP11-358N4.6, CHD2, DACT1, GSPT1, TSPAN17, PICALM, SCAND3, EIF4G2, KIF12, C9orf153, ANKRD50, RP11-56P9.11, SNX19, TIMP2, COLGALT2,
TAOK2, ANAPC2, RP11-2H8.4, BRD7P6, SLC41A1, VPS39, EEF2, CTNND1, EXOC7, BTN3A1, FBXO34, RP11-346J10.2, AZIN2, SUN1, P4HA1, RP11-111F5.6, FOXJ3, MST1P2, IL32, SLC1A3, AHCYP5, DCAF1, SCARF2, LASP1, MGAT5,
SRPRA, ARHGEF3, CD79A, AL357140.1, FAM197Y9, BLTP2, SNX13, MDFIC, HMGCS1, RP11-359E7.3, PEA15, WDR13, ADAMTS3, POGK, TSSK3, ZNF512B, ICE2P1, PRPF6, CLTC, CABP2, ZNF853, HOPX, EIF4G1, AGAP1, SERINC1
